Organism: Danio rerio
Source: Alliance of Genome Resources disease annotations
Evidence codes: IEA electronic annotation

Associated genes (2):
- tnfa (tumor necrosis factor a (TNF superfamily, member 2)): implicated via orthology, IEA based on TNF (Hsa)
- tnfb (tumor necrosis factor b (TNF superfamily, member 2)): implicated via orthology, IEA based on TNF (Hsa)

Disease: farmer's lung
An extrinsic allergic alveolitis which is induced by the inhalation of spores (Aspergillus sp and thermophilic actinomycetes) in dust from moldy hay or straw. It is characterized by sudden onset, fever, cough, expectoration, and breathlessness.
Identifier: DOID:14453
Synonyms: farmer's lungs; farmer lung; farmers lung
Parent terms: is a extrinsic allergic alveolitis; is a Agricultural Workers' Diseases
